Organism: Homo sapiens
Source: Enrichr library Rummagene transcription factors
Set type: gene sets mined from supplementary tables of open-access papers
Resource: https://rummagene.com/

Genes (197):
ARHGAP36 LIN7A ALX4 CORIN COL4A6 STARD13 TMEFF1 TXLNB TACR1 CENPF BCHE PLP1 CES1 PCDHGA7 VSX2 PLAT LPL KIAA1210 DLK1 HOXD1 MEF2C MAL KLB PGM5 OLFML2A
HS3ST2 TFAP2B SNTB1 INSC ADAM12 CHRDL1 CCDC80 LIN28A DCN PLXNC1 ASPM MATN4 PCDHA5 SULF1 HEYL CNTN2 AMTN TRPC5 COL5A3 SPX PLS3 ISL1 PCDHGA11 CENPE RGS11
SPATA13 MMP10 PRRX1 CCDC125 GABRR1 RFX6 TFAP2C SPAG6 HAPLN1 SNX22 FOLH1B SULT1E1 FLT1 ANKRD24 IRX3 DHRS3 MSANTD3-TMEFF1 GABRB2 ALDH1A1 HEG1 KCTD16 WNT5B PCDHB13 SLITRK6 KIRREL3
RPRM COL9A3 AFAP1L2 NOS1 ZEB2 PCDHB8 ITGA4 EDNRB PDZRN4 OPRK1 SLC17A6 CRYAB FREM2 CALB2 FOLH1 NID2 UTS2B SPOCK2 ITPR3 FHDC1 INHBE PCDHB11 PHF19 ARHGAP31 LAMA4
PCDHGB6 DLX2 MC4R BRINP2 SLC15A3 ADGRV1 TGFBR2 ERBB4 ACAN CES1P1 OGN ZIC5 MAFA HOXB1 CA10 NNMT NKX6-2 TENT5C TSPAN6 FGFR4 MYO10 PAX2 PCSK1N SCN4B NR4A2
COL9A2 CDH19 FMOD WNT16 C1QTNF4 QPCT ST8SIA5 PLA2G4A LRP2 HSPA2 PCDHGA3 ALDH1A2 ARHGEF6 CRABP1 MEGF10 ASIC2 LIF SELENOP SEMA3G ETS1 ATP10B GJA3 AZGP1 PCDHB12 POU2F2
GAS7 NPFFR2 NID1 KDR IGF2 CDK18 CRB2 ARX TMIE SHH SASH1 WFIKKN2 ADAMTS15 PLEKHA4 ABCA8 LMO1 TNR APOD ARHGAP22 GLRA3 CFLAR CFH EGFLAM ZIC2 GATA2
AFAP1L1 GABRE DPP7 RASGRP3 ALCAM HOXD3 MBNL3 LHX8 TCEAL7 L1TD1 COMT PCDHB7 PPP1R17 BGN ARHGEF26 WWTR1 GC KIAA1755 LGI4 TMEM72 KCTD12 PRTG

Gene list: PMC10107781-NAN-49-0-s002.xlsx-NGS68 MBNL2 KO-vs-WT log2FC0-4-GRCh37 87 MBNL2
Study: PMC10107781
